# bone mineralization involved in bone maturation

Organism: Danio rerio
Source: Gene Ontology annotations
Aspect: biological process
Evidence codes: IBA biological aspect of ancestor

The deposition of hydroxyapatite, involved in the progression of the skeleton from its formation to its mature state.

Genes annotated directly (1):
- phospho1 (phosphoethanolamine/phosphocholine phosphatase 1): involved in, IBA

Identifier: GO:0035630
Parent terms: is a bone mineralization; part of ossification involved in bone maturation
